Relations of Homo sapiens LRRK1 in MSigDB transcription factor motif sets, through Pathway Commons

LRRK1 has its expression controlled by AR; HMX1; NF1; PAX2; REPIN1; TP53; ZIC2.